abnormal plasma membrane sterol distribution
Schizosaccharomyces pombe, PomBase single-locus phenotype annotations

A localization phenotype observed in the vegetative growth phase of the life cycle in which the distribution of sterols in the plasma membrane is abnormal.

Identifier: FYPO:0000135
Synonyms: abnormal plasma membrane sterol distribution during vegetative growth; abnormal regulation of plasma membrane sterol distribution; localization defects, sterol distribution defects
Parent terms: is a abnormal sterol distribution
Child terms with annotated genes: abnormal medial membrane band sterol distribution (1)

Genes whose perturbation gives this phenotype (12):
- kin1 (MARK/PAR-1 kinase Kin1): kin1delta (deletion, microscopy) PMID:20624220
- dnf1 (P-type ATPase): dnf1delta (deletion, microscopy) PMID:37792890
- bgs1 (primary septum and spore wall linear 1,3-beta-glucan synthase catalytic subunit Bgs1): bgs1+ (wild_type, Knockdown, microscopy) PMID:39156640
- end4 (clathrin adaptor End4): end4delta (deletion, microscopy) PMID:18346214
- css1 (inositol phosphosphingolipid phospholipase C Css1): css1-3 (amino_acid_mutation, Knockdown, microscopy) PMID:37792890
- myo1 (myosin I myo1): myo1delta (deletion, microscopy) PMID:18346214
- brr6 (nuclear envelope protein Brr6/Brl1): brr6.ts8 (amino_acid_mutation, Not assayed or wild type, microscopy) PMID:22042620
- btn1 (battenin CLN3 family protein): btn1delta (deletion, microscopy) PMID:18346214
- act1 (actin): cps8-188 (amino_acid_mutation, Not assayed or wild type, microscopy) PMID:18346214
- ltc1 (sterol transfer protein Ltc1): ltc1delta (deletion, microscopy) PMID:32320462; ltc1-TMdelta (partial_amino_acid_deletion, Not assayed or wild type, microscopy) PMID:32320462; ltc1-StARTdelta (partial_amino_acid_deletion, Not assayed or wild type, microscopy) PMID:32320462
- apl3 (AP-2 adaptor complex subunit Alp3): apl3delta (deletion, microscopy) PMID:26749213
- cfr1 (CHS5-like protein Cfr1): cfr1delta (deletion, cell growth assay) PMID:34349749

Further genes annotated to more specific terms (1):
- cdc14 (SIN component Cdc14)
